# skeletal muscle fiber development

Organism: Homo sapiens
Source: Harmonizome dataset GO Biological Process Annotations 2023
Set type: biological process
Association: gene-biological process associations from curated gene annotations
Measurement: association by literature curation

The process whose specific outcome is the progression of the skeletal muscle fiber over time, from its formation to the mature structure. Muscle fibers are formed by the maturation of myotubes. They can be classed as slow, intermediate/fast or fast. (Gene Ontology, GO_0048741)

Genes (12):
- LMOD3 (leiomodin 3)
- SKI (SKI proto-oncogene)
- PPP3CB (protein phosphatase 3 catalytic subunit beta)
- SIX1 (SIX homeobox 1)
- PPP3CA (protein phosphatase 3 catalytic subunit alpha)
- ANHX (anomalous homeobox)
- SELENON (selenoprotein N)
- ACTA1 (actin alpha 1, skeletal muscle)
- CAV2 (caveolin 2)
- RYR1 (ryanodine receptor 1)
- KLHL40 (kelch like family member 40)
- MYORG (myogenesis regulating glycosidase)

Link: http://amigo.geneontology.org/amigo/term/GO_0048741
